ZNF549
Homo sapiens, miEAA, miRTarBase mature

microRNAs (38):
- hsa-miR-124-3p
- hsa-miR-1285-3p
- hsa-miR-1296-5p
- hsa-miR-196a-3p
- hsa-miR-26b-5p
- hsa-miR-3165
- hsa-miR-3187-5p
- hsa-miR-3190-5p
- hsa-miR-3613-3p
- hsa-miR-363-5p
- hsa-miR-3664-5p
- hsa-miR-3672
- hsa-miR-377-5p
- hsa-miR-3926
- hsa-miR-4426
- hsa-miR-4433a-3p
- hsa-miR-4522
- hsa-miR-455-3p
- hsa-miR-4647
- hsa-miR-4662b
- hsa-miR-4768-3p
- hsa-miR-4797-5p
- hsa-miR-490-3p
- hsa-miR-5189-5p
- hsa-miR-548s
- hsa-miR-5586-3p
- hsa-miR-607
- hsa-miR-6086
- hsa-miR-612
- hsa-miR-6499-3p
- hsa-miR-6516-5p
- hsa-miR-658
- hsa-miR-6745
- hsa-miR-6807-5p
- hsa-miR-6860
- hsa-miR-6864-3p
- hsa-miR-759
- hsa-miR-873-3p
